schizophrenia
Rattus norvegicus, Alliance of Genome Resources disease annotations

A psychotic disorder that is characterized by a disintegration of thought processes and of emotional responsiveness.

Identifier: DOID:5419
Synonyms: dementia praecox; schizophrenia-1; schizophrenias; SCHIZOPHRENIA SUSCEPTIBILITY LOCUS, CHROMOSOME 1p-RELATED; schizophrenia with or without an affective disorder; schizophrenic disorder
Parent terms: is a psychotic disorder
Child terms with annotated genes: schizophrenia 4 (1); schizophrenia 6 (1); schizophrenia 9 (1); schizophrenia 15 (1); schizophrenia 18 (1); schizophrenia 19 (1); paranoid schizophrenia (3)
Evidence codes: IDA direct assay; IEA electronic annotation; IEP expression pattern; IMP mutant phenotype

Associated genes (205):
- Ace: marker via orthology, IEA based on ACE (Hsa)
- Actr3: marker via orthology, IEA based on ACTR3 (Hsa) | marker, IEP PMID:23942359
- Ager: implicated via orthology, IEA based on AGER (Hsa)
- Akt1: marker via orthology, IEA based on AKT1 (Hsa) | implicated via orthology, IEA based on AKT1 (Hsa), Akt1 (Mmu)
- Akt3: implicated via orthology, IEA based on akt3a (Dre), akt3b (Dre)
- Ank3: marker via orthology, IEA based on ANK3 (Hsa) | implicated via orthology, IEA based on ANK3 (Hsa)
- Apoa4: marker via orthology, IEA based on APOA4 (Hsa)
- Apol2: implicated via orthology, IEA based on APOL2 (Hsa)
- Apol7al1: implicated via orthology, IEA based on APOL2 (Hsa)
- Apol7bl1: implicated via orthology, IEA based on APOL2 (Hsa)
- Apol9a: implicated via orthology, IEA based on APOL2 (Hsa)
- Arhgap18: implicated via orthology, IEA based on ARHGAP18 (Hsa)
- Arpc1a: marker via orthology, IEA based on ARPC1A (Hsa)
- Arpc1b: marker via orthology, IEA based on ARPC1B (Hsa)
- Ash2l: marker, IEP PMID:23932495
- Astn1: implicated via orthology, IEA based on astn1 (Dre)
- Atf2: marker via orthology, IEA based on ATF2 (Hsa)
- Atn1: implicated via orthology, IEA based on ATN1 (Hsa)
- Atp5f1c: marker, IEP PMID:30142370
- Avp: implicated via orthology, IEA based on AVP (Hsa)
- Avpr1a: implicated via orthology, IEA based on Avpr1a (Mmu)
- B3gat2: implicated via orthology, IEA based on B3GAT2 (Hsa)
- Bace1: implicated via orthology, IEA based on Bace1 (Mmu)
- Bche: marker via orthology, IEA based on BCHE (Hsa)
- Bcl11a: implicated via orthology, IEA based on BCL11A (Hsa)
- Becn1: marker, IEP PMID:24365867
- Bloc1s1: implicated via orthology, IEA based on Blos1 (Dme)
- Brd1: implicated via orthology, IEA based on BRD1 (Hsa)
- Cabp1: marker via orthology, IEA based on CABP1 (Hsa)
- Cacna1d: implicated via orthology, IEA based on cacna1da (Dre)
- Cacna1i: implicated via orthology, IEA based on CACNA1I (Hsa)
- Caly: marker via orthology, IEA based on CALY (Hsa)
- Chi3l1: implicated via orthology, IEA based on CHI3L1 (Hsa)
- Chl1: implicated via orthology, IEA based on CHL1 (Hsa)
- Chrm2: implicated via orthology, IEA based on CHRM2 (Hsa)
- Chrna7: implicated via orthology, IEA based on CHRNA7 (Hsa), Chrna7 (Mmu) | implicated, IDA PMID:32220620
- Chst3: implicated via orthology, IEA based on Chst3 (Mmu)
- Cldn5: implicated via orthology, IEA based on CLDN5 (Hsa)
- Cnnm2: implicated via orthology, IEA based on cnnm2b (Dre)
- Cnp: implicated via orthology, IEA based on CNP (Hsa)
- Cnr1 (cannabinoid receptor 1): implicated via orthology, IEA based on CNR1 (Hsa) | implicated, IDA PMID:19854030
- Cntnap2: implicated via orthology, IEA based on CNTNAP2 (Hsa)
- Comt: implicated via orthology, IEA based on COMT (Hsa)
- Cplx2: implicated via orthology, IEA based on Cplx2 (Mmu)
- Creb1: marker via orthology, IEA based on CREB1 (Hsa)
- Csmd1: implicated via orthology, IEA based on Csmd1 (Mmu)
- Csmd3 (CUB and Sushi multiple domains 3): implicated via orthology, IEA based on csmd3a (Dre)
- Csnk2a1: implicated via orthology, IEA based on CkIIα (Dme)
- Csnk2a2: implicated via orthology, IEA based on CkIIα (Dme)
- Ctnnd2: implicated via orthology, IEA based on CTNND2 (Hsa)
- Ctsc: implicated via orthology, IEA based on Ctsc (Mmu)
- Cyfip1: implicated via orthology, IEA based on CYFIP1 (Hsa)
- Dao: implicated via orthology, IEA based on DAO (Hsa)
- Disc1: marker via orthology, IEA based on DISC1 (Hsa) | implicated via orthology, IEA based on DISC1 (Hsa); IEA based on DISC1 (Hsa), Disc1 (Mmu)
- Dnmt1: marker via orthology, IEA based on DNMT1 (Hsa)
- Dnmt3b: implicated via orthology, IEA based on DNMT3B (Hsa)
- Drd2: marker via orthology, IEA based on DRD2 (Hsa)
- Drd3: implicated via orthology, IEA based on DRD3 (Hsa)
- Drd4: marker via orthology, IEA based on DRD4 (Hsa)
- Dtnbp1 (dystrobrevin binding protein 1): implicated via orthology, IEA based on DTNBP1 (Hsa), Dtnbp1 (Mmu), Dysb (Dme)
- Egf: marker via orthology, IEA based on EGF (Hsa)
- Egfr: marker via orthology, IEA based on EGFR (Hsa)
- Elfn1: implicated via orthology, IEA based on elfn1a (Dre), elfn1b (Dre)
- Elk1: marker via orthology, IEA based on ELK1 (Hsa)
- Erbb4: marker, IEP PMID:20467458
- Fez1 (fasciculation and elongation protein zeta 1): marker via orthology, IEA based on FEZ1 (Hsa)
- Fgf1: implicated via orthology, IEA based on FGF1 (Hsa)
- Foxp1: implicated via orthology, IEA based on FOXP1 (Hsa)
- Foxp2: implicated via orthology, IEA based on FOXP2 (Hsa)
- Frmpd4: marker, IEP PMID:25778620
- Furin: implicated via orthology, IEA based on Fur1 (Dme)
- Fyn (FYN proto-oncogene, Src family tyrosine kinase): implicated via orthology, IEA based on FYN (Hsa)
- Fzd3: implicated via orthology, IEA based on FZD3 (Hsa)
- Gad1: implicated via orthology, IEA based on GAD1 (Hsa) | marker via orthology, IEA based on GAD1 (Hsa)
- Gad2: implicated via orthology, IEA based on GAD2 (Hsa)
- Gigyf2: implicated via orthology, IEA based on gigyf2 (Dre)
- Glul: marker via orthology, IEA based on GLUL (Hsa)
- Gnas: implicated via orthology, IEA based on Gnas (Mmu)
- Got2: marker, IEP PMID:23942359
- Gria4: implicated via orthology, IEA based on GRIA4 (Hsa)
- Grik1: implicated via orthology, IEA based on GRIK1 (Hsa)
- Grin1: implicated via orthology, IEA based on Grin1 (Mmu)
- Grin2a: implicated via orthology, IEA based on GRIN2A (Hsa)
- Grin2b: implicated via orthology, IEA based on GRIN2B (Hsa) | marker, IEP PMID:28628228
- Grin2d: marker via orthology, IEA based on GRIN2D (Hsa)
- Grm2: marker, IEP PMID:28265857
- Grm5: marker via orthology, IEA based on GRM5 (Hsa) | implicated via orthology, IEA based on Grm5 (Mmu)
- Grm8: implicated via orthology, IEA based on GRM8 (Hsa)
- Gsk3b (glycogen synthase kinase 3 beta): marker, IEP PMID:12644246 | implicated via orthology, IEA based on GSK3B (Hsa)
- Gstm1: implicated via orthology, IEA based on GSTM1 (Hsa)
- Gstm2: implicated via orthology, IEA based on GSTM1 (Hsa)
- Haao: marker via orthology, IEA based on HAAO (Hsa)
- Hivep2: implicated via orthology, IEA based on Hivep2 (Mmu)
- Hmox1: implicated via orthology, IEA based on HMOX1 (Hsa)
- Hnmt: implicated via orthology, IEA based on HNMT (Hsa)
- Hps4: implicated via orthology, IEA based on HPS4 (Hsa)
- Hspa1a: implicated via orthology, IEA based on HSPA1A (Hsa)
- Hspa1b (heat shock protein family A (Hsp70) member 1B): implicated via orthology, IEA based on HSPA1B (Hsa)
- Hspa1l: implicated via orthology, IEA based on HSPA1L (Hsa)
- Htr2a: implicated, IDA PMID:28265857 | implicated via orthology, IEA based on HTR2A (Hsa) | marker, IEP PMID:23291154
- Htr2c: implicated via orthology, IEA based on HTR2C (Hsa)
- Il10: implicated via orthology, IEA based on IL10 (Hsa)
- Impa2: implicated via orthology, IEA based on IMPA2 (Hsa)
- Itga8: implicated via orthology, IEA based on ITGA8 (Hsa)
- Kcnn3: implicated via orthology, IEA based on KCNN3 (Hsa)
- Kdm1a: marker, IEP PMID:23932495
- Kdm5c (lysine demethylase 5C): marker, IEP PMID:23932495
- Kif3b: implicated via orthology, IEA based on Kif3b (Mmu)
- Kif5c: implicated via orthology, IEA based on KIF5C (Hsa)
- Kmo: marker via orthology, IEA based on KMO (Hsa) | implicated, IMP PMID:29030243
- L1cam: implicated via orthology, IEA based on L1CAM (Hsa)
- LOC100359876: implicated via orthology, IEA based on PAICS (Hsa)
- Lrp8: implicated via orthology, IEA based on LRP8 (Hsa)
- Lrrtm1: implicated via orthology, IEA based on Lrrtm1 (Mmu)
- Magi2 (membrane associated guanylate kinase, WW and PDZ domain containing 2): implicated via orthology, IEA based on Magi2 (Mmu)
- Man2a2: implicated via orthology, IEA based on man2a2 (Dre)
- Map2: marker via orthology, IEA based on MAP2 (Hsa)
- Map2k7: implicated via orthology, IEA based on Map2k7 (Mmu)
- Map6: implicated via orthology, IEA based on Map6 (Mmu)
- Mapk3: marker via orthology, IEA based on MAPK3 (Hsa)
- Mbd2: implicated via orthology, IEA based on MBD2 (Hsa)
- Mbnl1: marker via orthology, IEA based on MBNL1 (Hsa)
- Mbp: marker, IEP PMID:22750584
- Mdk: implicated via orthology, IEA based on Mdk (Mmu)
- Med15: implicated via orthology, IEA based on MED15 (Hsa)
- Mir30e: implicated via orthology, IEA based on MIR30E (Hsa)
- mt-Atp6: implicated via orthology, IEA based on ATP6 (Sce)
- mt-Nd4: implicated via orthology, IEA based on MT-ND4 (Hsa)
- Mthfr: implicated via orthology, IEA based on MTHFR (Hsa)
- Mtor: implicated, IMP PMID:23027611
- Ncam1: marker via orthology, IEA based on NCAM1 (Hsa)
- Ncdn: marker via orthology, IEA based on NCDN (Hsa) | marker, IEP PMID:25778620
- Ncstn: implicated via orthology, IEA based on NCSTN (Hsa), Ncstn (Mmu)
- Ndel1 (nudE neurodevelopment protein 1-like 1): marker via orthology, IEA based on NDEL1 (Hsa)
- Ngf: marker via orthology, IEA based on NGF (Hsa)
- Nlgn2: implicated via orthology, IEA based on Nlgn2 (Mmu)
- Nos1: implicated, IMP PMID:20802999
- Notch4: implicated via orthology, IEA based on NOTCH4 (Hsa)
- Nr4a2: implicated via orthology, IEA based on Nr4a2 (Mmu)
- Nrg1: implicated via orthology, IEA based on NRG1 (Hsa), Nrg1 (Mmu) | marker, IEP PMID:20467458
- Nrg3: implicated via orthology, IEA based on Nrg3 (Mmu)
- Nrxn1: implicated via orthology, IEA based on NRXN1 (Hsa), Nrxn1 (Mmu)
- Ntrk1 (neurotrophic receptor tyrosine kinase 1): implicated via orthology, IEA based on NTRK1 (Hsa)
- Ntrk2 (neurotrophic receptor tyrosine kinase 2): marker via orthology, IEA based on NTRK2 (Hsa)
- Ntsr1: implicated via orthology, IEA based on NTSR1 (Hsa)
- Opa1: marker via orthology, IEA based on OPA1 (Hsa)
- Oprm1: implicated via orthology, IEA based on OPRM1 (Hsa)
- Pafah1b1 (platelet-activating factor acetylhydrolase 1b, regulatory subunit 1): marker via orthology, IEA based on PAFAH1B1 (Hsa)
- Paics: implicated via orthology, IEA based on PAICS (Hsa)
- Pak1: implicated via orthology, IEA based on PAK1 (Hsa)
- Pcsk4 (proprotein convertase subtilisin/kexin type 4): implicated via orthology, IEA based on Fur1 (Dme)
- Pde4a: marker, IEP PMID:32220620
- Pde4d: marker, IEP PMID:32220620
- Pdgfrb: implicated via orthology, IEA based on Pdgfrb (Mmu)
- Pik3cd: implicated via orthology, IEA based on PIK3CD (Hsa) | implicated, IMP PMID:22689948
- Plcb1: implicated via orthology, IEA based on Plcb1 (Mmu)
- Pllp: marker via orthology, IEA based on PLLP (Hsa)
- Ppara: implicated via orthology, IEA based on Ppara (Mmu)
- Ppm1g: implicated via orthology, IEA based on Ppm1g (Mmu)
- Ppp1r1b: implicated, IDA PMID:22820052 | implicated via orthology, IEA based on PPP1R1B (Hsa)
- Ppp1r9b: marker via orthology, IEA based on PPP1R9B (Hsa)
- Ppp3ca: marker via orthology, IEA based on PPP3CA (Hsa)
- Ppp3cb: marker via orthology, IEA based on PPP3CB (Hsa) | marker, IEP PMID:29214423
- Ppp3cc: implicated via orthology, IEA based on PPP3CC (Hsa)
- Ppp3r1: implicated via orthology, IEA based on Ppp3r1 (Mmu)
- Prodh1: implicated via orthology, IEA based on PRODH (Hsa), slgA (Dme)
- Ptgs2: marker, IEP PMID:17881518
- Reln: marker via orthology, IEA based on RELN (Hsa) | implicated via orthology, IEA based on Reln (Mmu)
- Rims1: implicated via orthology, IEA based on Rim (Dme)
- Rims2: implicated via orthology, IEA based on Rim (Dme)
- Rims3: implicated via orthology, IEA based on Rim (Dme)
- Rims4: implicated via orthology, IEA based on Rim (Dme)
- Rtn4r: implicated via orthology, IEA based on RTN4R (Hsa); IEA based on Rtn4r (Mmu)
- S100b: implicated via orthology, IEA based on S100B (Hsa) | marker via orthology, IEA based on S100B (Hsa)
- Sbno1 (strawberry notch homolog 1): implicated via orthology, IEA based on sbno1 (Dre)
- Setd1a: implicated via orthology, IEA based on Setd1a (Mmu)
- Setdb1: marker via orthology, IEA based on SETDB1 (Hsa)
- Shank3: implicated via orthology, IEA based on Shank3 (Mmu)
- Shmt2: implicated via orthology, IEA based on shmt2 (Dre)
- Slc18a1: implicated via orthology, IEA based on SLC18A1 (Hsa)
- Slc25a27: implicated via orthology, IEA based on SLC25A27 (Hsa)
- Slc6a1: implicated via orthology, IEA based on Slc6a1 (Mmu)
- Slc6a3: implicated via orthology, IEA based on Slc6a3 (Mmu)
- Snap25: implicated via orthology, IEA based on Snap25 (Mmu)
- Snca: marker via orthology, IEA based on SNCA (Hsa)
- Sp4: implicated via orthology, IEA based on Sp4 (Mmu)
- Srgap3: implicated via orthology, IEA based on Srgap3 (Mmu)
- Srr: implicated via orthology, IEA based on Srr (Mmu)
- Syn2: implicated via orthology, IEA based on SYN2 (Hsa)
- Syngap1: implicated via orthology, IEA based on Syngap1 (Mmu)
- Taar1: implicated via orthology, IEA based on Taar1 (Mmu)
- Tamalin: marker via orthology, IEA based on TAMALIN (Hsa) | marker, IEP PMID:25778620
- Tap1: implicated via orthology, IEA based on TAP1 (Hsa)
- Tbp: implicated via orthology, IEA based on TBP (Hsa)
- Tcf4: implicated via orthology, IEA based on Tcf4 (Mmu)
- Tnf: implicated via orthology, IEA based on TNF (Hsa)
- Tnfrsf11b: marker via orthology, IEA based on TNFRSF11B (Hsa)
- Tph1: implicated via orthology, IEA based on TPH1 (Hsa)
- Trpv3: implicated via orthology, IEA based on TRPV3 (Hsa)
- Ufd1: implicated via orthology, IEA based on UFD1 (Hsa)
- Vwf (von Willebrand factor): marker via orthology, IEA based on VWF (Hsa)
- Ywhaz: implicated via orthology, IEA based on Ywhaz (Mmu)
- Zfp521: implicated via orthology, IEA based on Zfp521 (Mmu)
- Zfp804a: implicated via orthology, IEA based on Zfp804a (Mmu)
- Zic2: implicated via orthology, IEA based on Zic2 (Mmu)

Further genes annotated to more specific terms (3):
Pax6, Rbm12, Slc1a1
